Gene list: Atopic Keratoconjunctivitis
Species: Homo sapiens
Database: Harmonizome dataset DisGeNET Gene-Disease Associations
Link: https://www.disgenet.org/browser/0/1/0/C1274788
Set type: disease
Association: gene-disease associations curated from genetic association studies
Measurement: genetic association by data aggregation from genome-wide association and other genetic association studies

Genes (9):
NGF, IL4, MUC5AC, GYPC, CCR4, MUC16, IL33, TSLP, CXCR4
